# negative regulation of protein-containing complex disassembly

Organism: Homo sapiens
Source: Gene Ontology annotations
Aspect: biological process
Evidence codes: IMP mutant phenotype; ISS sequence or structural similarity

Any process that stops, prevents, or reduces the frequency, rate or extent of protein complex disassembly, the disaggregation of a protein complex into its constituent components.

Genes annotated directly (3):
- HDAC6 (histone deacetylase 6): involved in, IMP PMID:15916966
- IRAK3 (interleukin 1 receptor associated kinase 3): involved in, IMP PMID:12150927
- SLN (sarcolipin): involved in, ISS PMID:12032137

Further genes annotated to more specific terms (63):
CAPZA3, TTBK2, CIB1, TWF1, CFL1, KATNB1, ARHGEF2, VILL, TMOD4, TRIM54, SCAF8, TMEM39A, EPS8, ADD2, CAPZB, APC, LIMA1, ADD3, CAPZA2, RUBCN, LMOD2, MID1IP1, BMERB1, MAP1B, GAS2L1,
PLEKHH2, TWF2, RDX, GAS2L2, CKAP2, STMN2, TMOD1, AVIL, PHF23, NAV3, LMOD1, TMOD2, FLII, CLASP2, CAPG, SCIN, UBQLN4, FGF13, SCAF4, SVIL, CLASP1, HDGFL3, SWAP70, TPX2, ATXN7,
PIK3CA, TAOK1, ADD1, CAMSAP2, CLEC16A, VIL1, TRIOBP, APC2, LMOD3, CAPZA1, SPEF1, TMOD3, GSN

Identifier: GO:0043242
Synonyms: down regulation of protein complex disassembly; down-regulation of protein complex disassembly; downregulation of protein complex disassembly
Parent terms: is a regulation of protein-containing complex disassembly; is a negative regulation of cellular component organization
Regulates: negatively regulates protein-containing complex disassembly
Child terms with annotated genes: negative regulation of termination of DNA-templated transcription (2); negative regulation of autophagosome maturation (5); negative regulation of protein depolymerization (57)
